microRNA set: GO0042474 middle ear morphogenesis
Species: Homo sapiens
Database: miEAA, miRWalk GO mature

microRNAs (68):
hsa-let-7c hsa-miR-183-5p hsa-miR-320b hsa-miR-133b hsa-miR-34a-5p hsa-let-7f-5p hsa-miR-106b-5p hsa-let-7a-5p hsa-miR-122-5p hsa-miR-24-3p hsa-miR-423-5p hsa-miR-132-3p hsa-miR-429 hsa-miR-324-3p hsa-miR-185-5p hsa-miR-100-5p hsa-miR-199a-5p hsa-miR-26a-5p hsa-miR-34b-5p hsa-miR-125b-5p hsa-miR-34b-3p hsa-let-7c-5p hsa-miR-34c-5p hsa-let-7g-5p hsa-miR-484
hsa-miR-26b-5p hsa-miR-21-5p hsa-miR-1-3p hsa-miR-335-5p hsa-miR-562 hsa-miR-375-3p hsa-miR-203a-3p hsa-miR-135a-5p hsa-miR-103a-3p hsa-miR-17-5p hsa-miR-378a-3p hsa-miR-181a-5p hsa-miR-296-3p hsa-miR-124-3p hsa-miR-373-3p hsa-miR-142-3p hsa-miR-145-5p hsa-miR-744-5p hsa-miR-215-5p hsa-miR-130b-3p hsa-miR-320a-3p hsa-miR-27b-3p hsa-miR-32-5p hsa-miR-224-5p hsa-miR-10a-5p
hsa-miR-1180-3p hsa-miR-148b-3p hsa-miR-193b-3p hsa-miR-16-5p hsa-miR-93-5p hsa-miR-155-5p hsa-miR-98-5p hsa-miR-148a-3p hsa-miR-20a-5p hsa-let-7b-5p hsa-miR-107 hsa-miR-451a hsa-miR-424-5p hsa-miR-92a-3p hsa-miR-192-5p hsa-miR-128-3p hsa-miR-449c-5p hsa-miR-181b-5p
